# Charcot-Marie-Tooth disease type 2Y

Organism: Rattus norvegicus
Source: Rat Genome Database disease ontology annotations
Evidence codes: ISO sequence orthology

A Charcot-Marie-Tooth disease type 2 that has material basis in heterozygous mutation in the VCP gene on chromosome 9p13.

Genes annotated directly (1):
- Vcp (valosin-containing protein): ISO from OMIM; ISO from ClinVar PMID:19364651

Identifier: DOID:0110168
Synonyms: autosomal dominant axonal Charcot-Marie-Tooth type 2Y; autosomal dominant Charcot-Marie-Tooth disease type 2 due to VCP mutation; CHARCOT-MARIE-TOOTH DISEASE, AXONAL, AUTOSOMAL DOMINANT, TYPE 2Y; Charcot-Marie-Tooth Disease, Axonal, Type 2Y; Charcot-Marie-Tooth neuropathy type 2Y; CMT2 due to VCP mutation
Parent terms: is a Charcot-Marie-Tooth disease type 2; is a autosomal dominant disease
